Organism: Homo sapiens
Source: DisGeNET, all sources
Class: Disease or Syndrome

Score below 0.1, mostly text-mined (9):
F13A1, F13B, HSPA8, TRBV20OR9-2, TGM1, TLR2, TNFRSF1B, GGTLC1, LOC102724197

Disease: Infection by Wuchereria bancrofti
UMLS: C0392663
